GO term: forebrain radial glial cell differentiation
Species: Homo sapiens
Database: Gene Ontology annotations
Description: The process in which neuroepithelial cells of the neural tube give rise to radial glial cells, specialized bipotential progenitors cells of the forebrain. Differentiation includes the processes involved in commitment of a cell to a specific fate.
Identifier: GO:0021861
Synonyms: radial glial cell differentiation in forebrain
Parent terms: is a radial glial cell differentiation; part of forebrain generation of neurons
Aspect: biological process
Evidence codes: IEA electronic annotation; ISS sequence or structural similarity

Genes annotated directly (3):
- METTL3 (methyltransferase 3, N6-adenosine-methyltransferase complex catalytic subunit): involved in, ISS
- HES1 (hes family bHLH transcription factor 1): involved in, ISS; IEA
- METTL14 (methyltransferase 14, N6-adenosine-methyltransferase non-catalytic subunit): involved in, ISS; IEA
